Relations of Homo sapiens DPYSL3 in MSigDB transcription factor motif sets, through Pathway Commons

DPYSL3 has its expression controlled by FOXM1; GABPA; GABPB2; HNF1A; LEF1; MEF2A; POU2F1; TCF3; ZEB1; ZHX2.